Cell type: B cells
Species: Mus musculus
Database: PanglaoDB
Organ: Immune system
Germ layer: Mesoderm

Canonical markers (48):
- Cd27 (CD27 antigen)
- Cd38 (CD38 antigen)
- Iglc2 (immunoglobulin lambda constant 2)
- Cd22 (CD22 antigen)
- Ighd (immunoglobulin heavy constant delta)
- Cd72 (CD72 antigen)
- Hmga1 (high mobility group AT-hook 1)
- Cxcr4 (C-X-C motif chemokine receptor 4)
- Fcer2a (Fc receptor, IgE, low affinity II, alpha polypeptide)
- Bank1 (B cell scaffold protein with ankyrin repeats 1)
- Cr2 (complement receptor 2)
- Spn (sialophorin)
- Ccr7 (C-C motif chemokine receptor 7)
- Irag2 (inositol 1,4,5-triphosphate receptor associated 2)
- Ptprc (protein tyrosine phosphatase receptor type C)
- Fcmr (Fc fragment of IgM receptor)
- Swap70 (SWA-70 protein)
- Cd5 (CD5 antigen)
- Ighm (immunoglobulin heavy constant mu)
- Vpreb3 (V-set pre-B cell surrogate light chain 3)
- Tlr9 (toll-like receptor 9)
- Pax5 (paired box 5)
- Cd86 (CD86 antigen)
- Cd79b (CD79B antigen)
- Ms4a1 (membrane-spanning 4-domains, subfamily A, member 1)
- Bcl11a (BCL11 transcription factor A)
- H2-DMb2 (histocompatibility 2, class II, locus Mb2)
- Cd55 (CD55 molecule, decay accelerating factor for complement)
- Cd80 (CD80 antigen)
- H2-Ob (histocompatibility 2, O region beta locus)
- Cd19 (CD19 antigen)
- Pxk (PX domain containing serine/threonine kinase)
- Cd52 (CD52 antigen)
- Bst1 (bone marrow stromal cell antigen 1)
- Niban3 (niban apoptosis regulator 3)
- Pou2af1 (POU domain, class 2, associating factor 1)
- Ebf1 (early B cell factor 1)
- Cd74 (CD74 antigen (invariant polypeptide of major histocompatibility complex, class II antigen-associated))
- Vpreb1b (V-set pre-B cell surrogate light chain 1B)
- Bach2 (BTB and CNC homology, basic leucine zipper transcription factor 2)
- Cd79a (CD79A antigen (immunoglobulin-associated alpha))
- Vpreb1a (V-set pre-B cell surrogate light chain 1A)
- Ly6d (lymphocyte antigen 6 family member D)
- Tnfrsf13c (tumor necrosis factor receptor superfamily, member 13c)
- Iglc3 (immunoglobulin lambda constant 3)
- Mme (membrane metallo endopeptidase)
- Cd40 (CD40 antigen)
- Klhl6 (kelch-like 6)

Other markers (56):
- B3gat1 (beta-1,3-glucuronyltransferase 1)
- Birc3 (baculoviral IAP repeat-containing 3)
- Blnk (B cell linker)
- Btla (B and T lymphocyte associated)
- Cd14 (CD14 antigen)
- Cd2 (CD2 antigen)
- Cd69 (CD69 antigen)
- Cd70 (CD70 antigen)
- Cmah (cytidine monophospho-N-acetylneuraminic acid hydroxylase)
- Creld2 (cysteine-rich with EGF-like domains 2)
- Derl3 (Der1-like domain family, member 3)
- Dntt (deoxynucleotidyltransferase, terminal)
- Dok3 (docking protein 3)
- Eaf2 (ELL associated factor 2)
- Edem1 (ER degradation enhancer, mannosidase alpha-like 1)
- Edem2 (ER degradation enhancer, mannosidase alpha-like 2)
- Fchsd2 (FCH and double SH3 domains 2)
- Fcrla (Fc receptor-like A)
- Fkbp11 (FK506 binding protein 11)
- Fli1 (Fli1 proto-oncogene, ETS transcription factor)
- H2-Oa (histocompatibility 2, O region alpha locus)
- Hvcn1 (hydrogen voltage-gated channel 1)
- Ifit3 (interferon-induced protein with tetratricopeptide repeats 3)
- Igha (immunoglobulin heavy constant alpha)
- Ighg1 (immunoglobulin heavy constant gamma 1 (G1m marker))
- Ighg3 (Immunoglobulin heavy constant gamma 3)
- Igkc (immunoglobulin kappa constant)
- Iglc1 (immunoglobulin lambda constant 1)
- Igll1 (immunoglobulin lambda-like polypeptide 1)
- Iglv1 (immunoglobulin lambda variable 1)
- Il21r (interleukin 21 receptor)
- Jchain (immunoglobulin joining chain)
- Lair1 (leukocyte-associated Ig-like receptor 1)
- Ltb (lymphotoxin B)
- Msh5 (mutS homolog 5)
- Mzb1 (marginal zone B and B1 cell-specific protein 1)
- Pdcd1 (programmed cell death 1)
- Pold4 (polymerase (DNA-directed), delta 4)
- Pwwp3a (PWWP domain containing 3A, DNA repair factor)
- Ralgps2 (Ral GEF with PH domain and SH3 binding motif 2)
- Rasgrp3 (RAS, guanyl releasing protein 3)
- Scd1 (stearoyl-Coenzyme A desaturase 1)
- Sdc1 (syndecan 1)
- Sec61a1 (SEC61 translocon subunit alpha 1)
- Sema6d (sema domain, transmembrane domain (TM), and cytoplasmic domain, (semaphorin) 6D)
- Siglecg (sialic acid binding Ig-like lectin G)
- Slamf6 (SLAM family member 6)
- Smap2 (small ArfGAP 2)
- Spcs3 (signal peptidase complex subunit 3 homolog (S. cerevisiae))
- Spib (Spi-B transcription factor (Spi-1/PU.1 related))
- Tnfrsf13b (tumor necrosis factor receptor superfamily, member 13b)
- Tnfrsf17 (tumor necrosis factor receptor superfamily, member 17)
- Tnfrsf9 (tumor necrosis factor receptor superfamily, member 9)
- Tnfsf4 (tumor necrosis factor (ligand) superfamily, member 4)
- Trp53inp1 (transformation related protein 53 inducible nuclear protein 1)
- Txndc11 (thioredoxin domain containing 11)
